Organism: Homo sapiens
Source: Alliance of Genome Resources disease annotations
Evidence codes: IAGP association of genotype and phenotype

Associated genes (1):
- GABRA2 (gamma-aminobutyric acid type A receptor subunit alpha2): implicated, IAGP

Disease: developmental and epileptic encephalopathy 78
A developmental and epileptic encephalopathy characterized by onset in the first days or weeks of life of refractory seizures followed by severely impaired intellectual development that has material basis in heterozygous mutation in the GABRA2 gene on chromosome 4p12.
Identifier: DOID:0112214
Synonyms: DEE78; early infantile epileptic encephalopathy 78; EIEE78
Parent terms: is a early infantile epileptic encephalopathy; is a autosomal dominant disease; is a developmental and epileptic encephalopathy
